microRNA set: AAAGUGA
Species: Homo sapiens
Database: miEAA, miRBase Seed family mature

microRNAs (2):
hsa-miR-548ah-5p, hsa-miR-3609
